# MP_ABNORMAL_OLFACTORY_SYSTEM_PHYSIOLOGY

Organism: Mus musculus
Source: MSigDB 2026.2.Mm, Mammalian Phenotype Ontology

any functional anomaly of the system relating to smell

Members (62):
Pten, Prune2, Bbs4, Pink1, Mkks, Cetn2, Id2, Adh7, Nlgn3, Slc18a2, Cnga2, Gfy, Atp6v1b1, Or8a1b, Gabrr1, Adnp, Cd36, Tert, Scn9a, Nav2, Atp6v0a4, Ubr3, Taar5, Shank3, Rora,
Ptprs, Or2b4, Cnga3, Gjb4, Ttc8, Omp, Fzd2, Cep290, Taar4, Csf1r, Pebp1, Gucy2d, Chd7, Arb2a, B3gnt2, Cnga4, Gnal, Magel2, Bbs2, H2bc21, Bbs1, Snca, Chrna7, Cntnap2, Mettl3,
Ano2, Grk3, Slc24a4, Fyn, Adcy3, Nxnl2, Olfm1, Pde1c, Carns1, Npc1, Apoe, Ncam2

Exact source: MP:0001983
